# TG(22:1(13Z)/24:1(15Z)/20:4(5Z,8Z,11Z,14Z))

Organism: Homo sapiens
Source: Harmonizome dataset HMDB Metabolites of Enzymes
Set type: metabolite
Association: protein-metabolite associations by manual literature curation
Measurement: association by literature curation

Genes (34):
LIPG CPT2 PNPLA3 P4HB APOA1 APOC3 CES1 DGAT2 APOB LIPC LIPA SLC27A1 APOE CEL MOGAT1 PLB1 DGAT1 CPT1A LPL MTTP CPT1B MOGAT3 PNLIPRP1 LIPF CD36
APOA5 MGLL PNLIP PNLIPRP2 APOA4 CETP MOGAT2 PNPLA4 LIPE

Link: http://www.hmdb.ca/metabolites/HMDB51652
